# arabinan catabolic process

Organism: Xenopus tropicalis
Source: Gene Ontology annotations
Aspect: biological process
Evidence codes: IBA biological aspect of ancestor

The chemical reactions and pathways resulting in the breakdown of arabinan, a polysaccharide composed of arabinose residues.

Genes annotated directly (1):
- LOC100485534 (probable beta-D-xylosidase 5): involved in, IBA

Identifier: GO:0031222
Synonyms: arabinan breakdown; arabinan catabolism; arabinan degradation
Parent terms: is a polysaccharide catabolic process; is a arabinan metabolic process
